Organism: Homo sapiens
Source: miEAA, miRBase Seed family mature

microRNAs (1):
hsa-miR-29b-2-5p

microRNA set: UGGUUUC
